Disease: Stage IV Breast Cancer AJCC v6 and v7
Species: Homo sapiens
Database: DisGeNET, all sources
UMLS: C4520898
Class: Neoplastic Process

Score below 0.1, mostly text-mined (15):
ERBB2, KRT19, MUC1, APC, BRCA1, CD80, CSF3, MAFD2, SCGB2A2, PFKFB3, ABCB1, TBC1D9, SMUG1, CD274, PALB2
